Set: tetrapyrrole binding
Species: Homo sapiens
Database: Harmonizome dataset GO Molecular Function Annotations 2015
Description: Interacting selectively and non-covalently with a tetrapyrrole, a compound containing four pyrrole nuclei variously substituted and linked to each other through carbons at the alpha position. (Gene Ontology, GO_0046906)
Link: http://amigo.geneontology.org/amigo/term/GO:0046906
Set type: molecular function

Genes (137):
ABCB6, ADGB, AMBP, BACH1, CAT, CBLIF, CD320, CUBN, CYB5A, CYB5B, CYB5D1, CYB5D2, CYB5R4, CYBA, CYBB, CYC1, CYCS, CYGB, CYP11A1, CYP11B1, CYP11B2, CYP17A1, CYP19A1, CYP1A1, CYP1A2,
CYP1B1, CYP20A1, CYP21A2, CYP24A1, CYP26A1, CYP26B1, CYP26C1, CYP27A1, CYP27B1, CYP27C1, CYP2A13, CYP2A6, CYP2A7, CYP2B6, CYP2C18, CYP2C19, CYP2C8, CYP2C9, CYP2D6, CYP2E1, CYP2F1, CYP2J2, CYP2R1, CYP2S1, CYP2U1,
CYP2W1, CYP39A1, CYP3A4, CYP3A43, CYP3A5, CYP3A7, CYP46A1, CYP4A11, CYP4A22, CYP4B1, CYP4F11, CYP4F12, CYP4F2, CYP4F22, CYP4F3, CYP4F8, CYP4V2, CYP4X1, CYP4Z1, CYP51A1, CYP7A1, CYP7B1, CYP8B1, DGCR8, DUOX1,
DUOX2, EIF2AK1, EPX, FA2H, FADS1, FADS2, FADS3, FECH, FLVCR2, GUCY1A1, GUCY1A2, GUCY1B1, HBB, HBD, HBE1, HBG1, HBG2, HBM, HBQ1, HBZ, HEBP1, HERC2, HMOX1, HRG, IDO1,
IDO2, JAK2, LMBRD1, LPO, MB, MMACHC, MMUT, MPO, MT-CO1, MTR, NENF, NGB, NOS1, NOS2, NOS3, NOX4, NOX5, NR1D1, PGRMC1, PGRMC2, PRDX1, PTGES2, PTGIS, PTGS1, PTGS2,
PXDN, PXDNL, SDHC, SDHD, SRC, STC2, SUOX, TBXAS1, TCN1, TCN2, TDO2, TPO
